Organism: Rattus norvegicus
Source: miEAA, miRWalk GO mature

microRNAs (1):
rno-miR-181a-5p

microRNA set: GO0032281 alpha amino 3 hydroxy 5 methyl 4 isoxazolepropionic acid selective glutamate receptor complex
